Organism: Arabidopsis thaliana
Source: Gene Ontology annotations
Aspect: cellular component
Evidence codes: IBA biological aspect of ancestor; IDA direct assay; IMP mutant phenotype

Genes annotated directly (3):
- PSAG: part of, IDA PMID:16045770; IDA PMID:16478728; IBA
- PSI-P: part of, IDA PMID:16109415; IMP PMID:16109415
- PSAK: part of, IBA

GO term: chloroplast photosystem I
Photosystem located in the chloroplast that functions as a light-dependent plastocyanin-ferredoxin oxidoreductase, transferring electrons from plastocyanin to ferredoxin. An example of this is found in Arabidopsis thaliana.
Identifier: GO:0030093
Parent terms: is a photosystem I; is a chloroplast thylakoid membrane protein complex
